# abnormal ventral fin margin morphology

Organism: Xenopus laevis
Source: Xenbase phenotype annotations

Any unspecified morphological anomaly of the ventral fin margin, such as, for example, abnormal shape or colour.

Genes whose perturbation gives this phenotype (2):
- pdx1.L (pancreatic and duodenal homeobox 1 L homeolog): morpholino injection PMID:16751182
- pdx1.S (pancreatic and duodenal homeobox 1 S homeolog): morpholino injection PMID:16751182

Identifier: XPO:0103148
Synonyms: abnormal morphology of ventral fin margin
